severe congenital neutropenia 4
Danio rerio, Alliance of Genome Resources disease annotations

A severe congenital neutropenia that has material basis in homozygous or compound heterozygous mutation in the G6PC3 gene on chromosome 17q21.31.

Identifier: DOID:0112136
Synonyms: autosomal recessive severe congenital neutropenia due to G6PC3 deficiency; G6PC3-RELATED CONDITION; SCN4; severe congenital neutropenia, autosomal recessive 4; severe congenital neutropenia-pulmonary hypertension-superficial venous angiectasis syndrome
Parent terms: is a severe congenital neutropenia; is a autosomal recessive disease
Evidence codes: IEA electronic annotation

Associated genes (1):
- g6pc3 (glucose-6-phosphatase catalytic subunit 3): implicated via orthology, IEA based on G6PC3 (Hsa)
